Organism: Sus scrofa
Source: Gene Ontology annotations
Aspect: molecular function
Evidence codes: IBA biological aspect of ancestor

Genes annotated directly (1):
- FBXL6 (F-box and leucine rich repeat protein 6): enables, IBA

GO term: SCF ubiquitin ligase complex binding
Binding to a SCF ubiquitin ligase complex.
Identifier: GO:1905761
Synonyms: CDL1 complex binding; CRL1 complex binding; Cul1-RING ubiquitin ligase complex binding; cullin-RING ligase 1 binding; SCF complex binding; Skp1/Cul1/F-box protein complex binding
Parent terms: is a protein-containing complex binding
